Phenotype: Polydactyly affecting the 4th finger
Species: Homo sapiens
Database: Human Phenotype Ontology gene annotations
Identifier: HP:0009971
Synonyms: Extra ring finger
Parent terms: is a Abnormal 4th finger morphology; is a Mesoaxial hand polydactyly

Genes with this phenotype in their diseases (1):
- GLI3 (GLI family zinc finger 3): Pallister-Hall syndrome (ORPHA:672, frequent)
